# Smad1 (SMAD family member 1)

Organism: Rattus norvegicus
Source: TFLink, small- and large-scale evidence

Targets (1):
- Smad7 (SMAD family member 7)
